Organism: Aspergillus nidulans FGSC A4
Source: Gene Ontology annotations
Aspect: biological process
Evidence codes: IBA biological aspect of ancestor

Genes annotated directly (1):
- ANIA_00183 (flavin adenine dinucleotide pyrophosphatase): involved in, IBA

Further genes annotated to more specific terms (9):
- ANIA_00591 (FMN adenylyltransferase)
- ANIA_03197 (dihydrofolate reductase family protein)
- ANIA_04231 (riboflavin synthase)
- ANIA_05497 (3,4-dihydroxy-2-butanone-4-phosphate synthase RIB3)
- ANIA_06979 (RibD family protein)
- ANIA_10718 (lumazine synthase RIB4)
- ANIA_10981 (putative GTP cyclohydrolase II)
- fmn1 (riboflavin kinase)
- riboB (GTP cyclohydrolase II)

GO term: flavin-containing compound metabolic process
The chemical reactions and pathways involving a flavin, any derivative of the dimethylisoalloxazine (7,8-dimethylbenzo[g]pteridine-2,4(3H,10H)-dione) skeleton, with a substituent on the 10 position.
Identifier: GO:0042726
Synonyms: flavin-containing compound metabolism
Parent terms: is a metabolic process
Child terms with annotated genes: riboflavin metabolic process (8); flavin-containing compound biosynthetic process (9); FMN metabolic process (1); flavin adenine dinucleotide metabolic process (1)
